Organism: Homo sapiens
Source: TFLink, small- and large-scale evidence

Targets (6):
ANO8, BCKDHA, CDKN2A, EXOSC5, GLYATL1, GTPBP3

Transcription factor: ZNF419 (zinc finger protein 419)
